# PMC7003695-peerj-08-8357-s005.xlsx-Sheet6-Shared Down-Regulated DEGs Of Each Two MS Stages

Organism: Homo sapiens
Source: Enrichr library Rummagene signatures
Set type: gene sets mined from supplementary tables of open-access papers
Resource: https://rummagene.com/

Labelled down (134):
- ACSL1 (acyl-CoA synthetase long chain family member 1)
- ADM (adrenomedullin)
- AREG (amphiregulin)
- ATF3 (activating transcription factor 3)
- B3GNT5 (UDP-GlcNAc:betaGal beta-1,3-N-acetylglucosaminyltransferase 5)
- BCL2A1 (BCL2 related protein A1)
- BHLHE40 (basic helix-loop-helix family member e40)
- BTG3 (BTG anti-proliferation factor 3)
- CCL18 (C-C motif chemokine ligand 18)
- CCL20 (C-C motif chemokine ligand 20)
- CCL3 (C-C motif chemokine ligand 3)
- CCL3L1 (C-C motif chemokine ligand 3 like 1)
- CCL3L3 (C-C motif chemokine ligand 3 like 3)
- CCNL1 (cyclin L1)
- CD69 (CD69 molecule)
- CD83 (CD83 molecule)
- CDKN1A (cyclin dependent kinase inhibitor 1A)
- CLK1 (CDC like kinase 1)
- CREM (cAMP responsive element modulator)
- CSRNP1 (cysteine and serine rich nuclear protein 1)
- CXCL1 (C-X-C motif chemokine ligand 1)
- CXCL2 (C-X-C motif chemokine ligand 2)
- CXCL3 (C-X-C motif chemokine ligand 3)
- DBF4 (DBF4-CDC7 kinase regulatory subunit)
- DDIT3 (DNA damage inducible transcript 3)
- DDIT4 (DNA damage inducible transcript 4)
- DOCK4 (dedicator of cytokinesis 4)
- DUSP10 (dual specificity phosphatase 10)
- DUSP2 (dual specificity phosphatase 2)
- DUSP4 (dual specificity phosphatase 4)
- EAF1 (ELL associated factor 1)
- EGR3 (early growth response 3)
- ELL2 (elongation factor for RNA polymerase II 2)
- EREG (epiregulin)
- ERMN (ermin)
- ETV3 (ETS variant transcription factor 3)
- FOS (Fos proto-oncogene, AP-1 transcription factor subunit)
- FOSB (FosB proto-oncogene, AP-1 transcription factor subunit)
- FOSL2 (FOS like 2, AP-1 transcription factor subunit)
- G0S2 (G0/G1 switch 2)
- GABARAPL1 (GABA type A receptor associated protein like 1)
- GABARAPL3 (GABA type A receptor associated protein like 3 (pseudogene))
- GADD45B (growth arrest and DNA damage inducible beta)
- GPR183 (G protein-coupled receptor 183)
- GPR84 (G protein-coupled receptor 84)
- GZF1 (GDNF inducible zinc finger protein 1)
- H1-2 (H1.2 linker histone, cluster member)
- H2AC18 (H2A clustered histone 18)
- H2AC19 (H2A clustered histone 19)
- HAUS3 (HAUS augmin like complex subunit 3)
- HBEGF (heparin binding EGF like growth factor)
- HCAR2 (hydroxycarboxylic acid receptor 2)
- HCAR3 (hydroxycarboxylic acid receptor 3)
- HIF1A (hypoxia inducible factor 1 subunit alpha)
- IER3 (immediate early response 3)
- IFNG (interferon gamma)
- IFRD1 (interferon related developmental regulator 1)
- IL1B (interleukin 1 beta)
- IL1R2 (interleukin 1 receptor type 2)
- IRS2 (insulin receptor substrate 2)
- JAG1 (jagged canonical Notch ligand 1)
- JMJD6 (jumonji domain containing 6, arginine demethylase and lysine hydroxylase)
- JOSD1 (Josephin domain containing 1)
- JUN (Jun proto-oncogene, AP-1 transcription factor subunit)
- KBTBD8 (kelch repeat and BTB domain containing 8)
- MAFF (MAF bZIP transcription factor F)
- MAP3K8 (mitogen-activated protein kinase kinase kinase 8)
- MXD1 (MAX dimerization protein 1)
- NAMPT (nicotinamide phosphoribosyltransferase)
- NFIL3 (nuclear factor, interleukin 3 regulated)
- NFKB2 (nuclear factor kappa B subunit 2)
- NFKBIA (NFKB inhibitor alpha)
- NLRP3 (NLR family pyrin domain containing 3)
- NR4A2 (nuclear receptor subfamily 4 group A member 2)
- NR4A3 (nuclear receptor subfamily 4 group A member 3)
- NRIP3 (nuclear receptor interacting protein 3)
- NUP58 (nucleoporin 58)
- NXT1 (nuclear transport factor 2 like export factor 1)
- OLR1 (oxidized low density lipoprotein receptor 1)
- OSM (oncostatin M)
- PDE4B (phosphodiesterase 4B)
- PELI1 (pellino E3 ubiquitin protein ligase 1)
- PER1 (period circadian regulator 1)
- PFKFB3 (6-phosphofructo-2-kinase/fructose-2,6-biphosphatase 3)
- PHACTR1 (phosphatase and actin regulator 1)
- PHLDA1 (pleckstrin homology like domain family A member 1)
- PIGA (phosphatidylinositol glycan anchor biosynthesis class A)
- PLAUR (plasminogen activator, urokinase receptor)
- PLK2 (polo like kinase 2)
- PLK3 (polo like kinase 3)
- PMAIP1 (phorbol-12-myristate-13-acetate-induced protein 1)
- PPIF (peptidylprolyl isomerase F)
- PPP1R15A (protein phosphatase 1 regulatory subunit 15A)
- PTGS2 (prostaglandin-endoperoxide synthase 2)
- PTS (6-pyruvoyltetrahydropterin synthase)
- RANBP2 (RAN binding protein 2)
- RASGEF1B (RasGEF domain family member 1B)
- RGCC (regulator of cell cycle)
- RGS1 (regulator of G protein signaling 1)
- RIPK2 (receptor interacting serine/threonine kinase 2)
- RIT1 (Ras like without CAAX 1)
- SAMSN1 (SAM domain, SH3 domain and nuclear localization signals 1)
- SBDS (SBDS ribosome maturation factor)
- SC5D (sterol-C5-desaturase)
- SERPINB2 (serpin family B member 2)
- SGK1 (serum/glucocorticoid regulated kinase 1)
- SIK1 (salt inducible kinase 1)
- SKIL (SKI like proto-oncogene)
- SLC19A2 (solute carrier family 19 member 2)
- SLC2A14 (solute carrier family 2 member 14)
- SLC2A3 (solute carrier family 2 member 3)
- SLC7A5 (solute carrier family 7 member 5)
- SMAD7 (SMAD family member 7)
- SNX9 (sorting nexin 9)
- STARD4 (StAR related lipid transfer domain containing 4)
- SYAP1 (synapse associated protein 1)
- TAMALIN (trafficking regulator and scaffold protein tamalin)
- TFRC (transferrin receptor)
- THBD (thrombomodulin)
- THBS1 (thrombospondin 1)
- TIPARP (TCDD inducible poly(ADP-ribose) polymerase)
- TNFAIP3 (TNF alpha induced protein 3)
- TP53INP2 (tumor protein p53 inducible nuclear protein 2)
- TRIB1 (tribbles pseudokinase 1)
- TUBB2A (tubulin beta 2A class IIa)
- VEGFA (vascular endothelial growth factor A)
- WHAMM (WASP homolog associated with actin, golgi membranes and microtubules)
- YPEL5 (yippee like 5)
- ZBTB10 (zinc finger and BTB domain containing 10)
- ZBTB21 (zinc finger and BTB domain containing 21)
- ZBTB43 (zinc finger and BTB domain containing 43)
- ZC3H12A (zinc finger CCCH-type containing 12A)
- ZFP36 (ZFP36 zinc finger CCCH-type)
- ZNF791 (zinc finger protein 791)

Study: PMC7003695
